Organism: Homo sapiens
Source: miEAA, GO Annotations indirect mature

microRNAs (9):
- hsa-miR-335-5p
- hsa-miR-124-3p
- hsa-miR-744-5p
- hsa-miR-331-3p
- hsa-miR-26b-5p
- hsa-miR-423-3p
- hsa-miR-92a-3p
- hsa-miR-1-3p
- hsa-let-7b-5p

microRNA set: regulation of transcription by RNA polymerase I (GO:0006356)
